GO term: positive regulation of striated muscle contraction
Species: Mus musculus
Database: Gene Ontology annotations
Description: Any process that activates or increases the frequency, rate or extent of striated muscle contraction.
Identifier: GO:0045989
Synonyms: up regulation of striated muscle contraction; up-regulation of striated muscle contraction; upregulation of striated muscle contraction
Parent terms: is a regulation of striated muscle contraction; is a positive regulation of muscle contraction
Regulates: positively regulates striated muscle contraction
Child terms with annotated genes: positive regulation of skeletal muscle contraction by regulation of release of sequestered calcium ion (1); positive regulation of fast-twitch skeletal muscle fiber contraction (3); positive regulation of cardiac muscle contraction (10)
Aspect: biological process
Evidence codes: IEA electronic annotation; IMP mutant phenotype; ISO sequence orthology

Genes annotated directly (2):
- Atp1a1 (ATPase, Na+/K+ transporting, alpha 1 polypeptide): acts upstream of or within, IMP PMID:11507009
- Trpv4 (transient receptor potential cation channel, subfamily V, member 4): involved in, ISO; IEA

Further genes annotated to more specific terms (14):
Gsto1, Ucn, Ccn2, Atp2a1, Hsp90aa1, Actn3, Chga, Kcnq1, Ace2, Mylk2, Nppa, Adra1a, Rgs2, Smtn
